Organism: Homo sapiens
Source: Gene Ontology annotations
Aspect: molecular function
Evidence codes: EXP inferred from experiment; IBA biological aspect of ancestor; IDA direct assay; IEA electronic annotation; IMP mutant phenotype; ISS sequence or structural similarity; TAS traceable author statement

Genes annotated directly (14):
- DESI1 (desumoylating isopeptidase 1): enables, EXP PMID:35427157; IEA
- LYPLA1 (lysophospholipase 1): enables, IDA PMID:19439193; IMP PMID:20418879; EXP PMID:22399288; IDA (part of fatty acid transport; occurs in plasma membrane; has input CD36) PMID:32958780; 3 more
- ABHD10 (abhydrolase domain containing 10, depalmitoylase): enables, IDA PMID:31740833; IEA; IBA
- DESI2 (desumoylating isopeptidase 2): enables, EXP PMID:35427157; IEA
- CLN5 (CLN5 lysosomal BMP synthase): enables, EXP PMID:35427157; IEA
- ABHD17A (abhydrolase domain containing 17A, depalmitoylase): enables, IMP PMID:26701913; IDA (part of negative regulation of NLRP3 inflammasome complex assembly; has input NLRP3; directly negatively regulates protein-macromolecule adaptor activity) PMID:38092000; IEA; IBA
- ABHD12 (abhydrolase domain containing 12, lysophospholipase): enables, IEA
- CPT1C (carnitine palmitoyltransferase 1C): enables, IDA PMID:30135643; IEA
- LYPLA2 (lysophospholipase 2): enables, IMP (has input ZDHHC6) PMID:28826475; TAS; IEA; IBA
- ABHD17C (abhydrolase domain containing 17C, depalmitoylase): enables, IMP PMID:26701913; IEA; IBA
- ABHD17B (abhydrolase domain containing 17B, depalmitoylase): enables, IMP PMID:26701913; IEA; IBA
- ABHD13 (abhydrolase domain containing 13): enables, IBA; IEA
- PPT1 (palmitoyl-protein thioesterase 1): enables, IDA PMID:10658183; IDA PMID:10737604; EXP PMID:12855696; IMP PMID:7637805; 4 more
- LYPLAL1 (lysophospholipase like 1): enables, EXP PMID:22399288; IDA (has input CGAS) PMID:37802025; IEA; IBA

GO term: palmitoyl-(protein) hydrolase activity
Catalysis of the reaction: palmitoyl-protein + H2O = palmitate + protein.
Identifier: GO:0008474
Synonyms: palmitoyl-protein hydrolase activity; palmitoyl-protein thioesterase activity; palmitoyl-protein thiolesterase activity
Parent terms: is a thiolester hydrolase activity; is a palmitoyl hydrolase activity; is a catalytic activity, acting on a protein
